Organism: Danio rerio
Source: ZFIN single-gene phenotypes, by affected structure or process
Aspect: zebrafish anatomy

Genes whose perturbation gives this phenotype (2):
- grhl3 (grainyhead like transcription factor 3): (morphology) TU + MO2-grhl3 ZDB-PUB-171216-5
- macroh2a2 (macroH2A.2 histone): (cleft) WT + MO1-macroh2a2 ZDB-PUB-090914-37

Phenotype: midbrain hindbrain boundary neural tube
Portion of neural tube that gives rise to the midbrain hindbrain boundary.
Identifier: ZFA:0007047
Synonyms: midbrain-hindbrain boundary neural tube
Parent terms: is a anatomical entity; is a anatomical line; part of neural tube
